Organism: Homo sapiens
Source: ChEA3, ReMap ChIP-seq library
Content: genes near the strongest ChIP-seq peaks of the factor, merged over experiments

Putative targets (1446):
IGF2BP3, BCAS3, SLC25A42, RPS19, ZNF689, YOD1, PRR14, BANP, HNRNPL, LIN37, U2AF1L4, PSENEN, HSPB6, PROSER3, MED1, CDK12, ZDHHC5, IGFLR1, PAN2, CNPY2, TMEM245, IL23A, MIR6797, FBRS, KAZALD1,
RPL10A, MIR7111, NDUFB6, TOPORS, TZMP1, MRPS14, CACYBP, YPEL4, EGR1, NOP16, KIAA1191, ARL10, MIR1271, HIGD2A, PFN1, ENO3, SLC25A11, CLP1, RNF167, SPAG7, PPCDC, ISL2, ETFA, PPP4R3B, CA5A,
RNU7-143P, RNU6-307P, RNU6-623P, DMRTC2, LYPD4, GRK4, NOP14, DAPL1, MIR6864, MIR6865, RPS16, PLEKHG2, SUPT5H, CD79A, WDR73, PFKFB2, TEAD3, KMT2B, SKA3, SAP18, MRPL57, ECH1, RN7SL606P, RNY4P36, ALX3,
RNU6-416P, STX19, NSUN3, C1orf116, MIR4530, GCLM, DNTTIP2, DHFR2, STRIP1, MXRA7, SMC1B, RIBC2, SFXN3, PDZD7, MIR658, H1-0, GCAT, GALR3, USHBP1, BABAM1, ANKLE1, MRPL34, DDA1, ARHGAP33, MIR130A,
NMB, GP1BA, ABHD8, PIH1D1, ALDH16A1, FLT3LG, RPL13A, SNORD32A, SNORD33, SNORD34, SNORD35A, ZFP36, RPS11, ACOT8, TNNC2, UBE2C, SNX21, ZSWIM3, ZBTB32, ARHGEF1, SNORD35B, SRCAP, MIR659, CS, MCL1,
MYSM1, ARF3, CHD6, AGA, CDC5L, NCAPG2, MICU2, RPL17, MOB1A, DRG1, SEC63, WDR77, GPATCH3, GRWD1, ERICH6, ACTL6A, MDH2, ANKRD13C, ZNF582-DT, SMARCAD1, RPS3A, GOLGA8B, ZNF414, RPS15, FAM50B,
SAXO1, UHRF2, DNAJB4, TROAP, ANAPC4, AGBL3, TRAPPC2, ABI1, MRPL12, GMPPA, DBR1, NKTR, RICTOR, NOL9, ATF7, EIF2AK2, HSPA4, YIPF3, RPS15A, TMEM18, REV3L, FDPS, DNAJC27, WBP1, DCUN1D4,
VDAC3, SPAG16, POLDIP3, CCNT1, BTBD10, STXBP4, TFRC, MAPK14, TMPO, MRTFB, ZBED11, SLC25A4, TARS2, SNHG10, GRB2, RELCH, RBM4B, FSIP1, MBTPS1, ZNF136, MDH1B, MARCHF7, ARPC4-TTLL3, LYRM7, ZNF346,
THAP1, GLCE, COQ9, HASPIN, SMC4, SRP19, SMC1A, ADSS2, DDX19A, ZNF317, RPS6, RIBC1, SMG7-AS1, TARDBP, CEP350, ARID4A, PIN1, SMARCA5, WDR44, EXOSC10, RAB5B, PSMD5, CHUK, DHX37, LRSAM1,
POLE, HOMER2, NDUFA7, MGME1, NCAPG, BDNF-AS, PPOX, DENR, ANKFY1, SNRPG, CIP2A, MRPS7, SP2, DIDO1, NFYC, KPNA2, PIGP, ATPSCKMT, WDR27, POP7, CFAP70, ZNF790, SMARCAL1, CHCHD6, CDC25B,
FBXL5, SLC35B4, DGUOK, RBM39, MICOS10, IKZF5, MRPS18C, RRAGA, RPL7A, BKGD, AKAP8L, ZNF302, IFT74-AS1, RMI1, NBL1, ENO4, SLC15A4, RFC3, MTHFD1, SNHG9, CCT8, MATR3, THADA, PPM1G, SMNDC1,
HNRNPC, XPC, AGL, KBTBD7, RPL17-C18orf32, PDS5A, EXO5, UBR3, IFT27, CD2AP, ZW10, UIMC1, LRRC28, BUB1B, TMEM79, MED22, USP9X, CHURC1-FNTB, FAM117A, ERLIN2, ANKRD17, STYXL1, MRE11, LAMP1, NOL11,
ERGIC2, HERC1, TTC14, METTL16, COPB2, TADA3, COX7B, C1orf74, NDUFAF8, SHPRH, RC3H2, ATP5F1B, SLC12A2-DT, CCT5, SNRPC, HSPH1, ZNF555, REPS1, RPL12, ICMT, SNHG16, MAP2K2, RPL24, H2AZ2-DT, HNRNPK,
RBM26-AS1, MACO1, RPS2, BAZ1B, SMG5, ZMYM5, NANP, ATP5F1C, RRBP1, TSPYL1, AKAP1, EGR4, DZIP3, ANKRD13C-DT, NCOA4, PRTG, PXMP4, WRNIP1, DOLPP1, MYL9, PCMTD1, MIR4470, ZNF337-AS1, FUBP1, RPL26,
SMG7, ZNF850, COX11, PTPN4, TMEM44-AS1, MMS22L, THAP7, NOC3L, SUGP1, CHURC1, FADD, RAMAC, LSM8, OIP5-AS1, CNP, TMEM160, ZNF691, FBN1, MTRF1L, GPBP1, CAB39L, SEPTIN7, PSAT1, KIN, CDC26,
HBP1, AHCTF1, CNOT1, ZNF77, TTC3, UPF3B, TERC, BCLAF1, RCC1, FGFR1OP2, MAU2, LIN7C, DCTN2, TANGO2, TOP2A, TTC23, ADAT1, SNX5, MOB1B, TCERG1, CAMTA1, CYB561D1, EP400, SPATA33, TEPSIN,
FAAP24, ERCC6L2, CCNJ, ZNF512B, CHIC2, FBH1, ANP32E, PRR11, FYN, PTRH2, ZSWIM6, NUDT2, ABHD18, LTV1, CDC20, PHF5A, PDRG1, PIBF1, OFD1, SPDL1, MAF1, EIF2AK3, EFHC1, EMD, TDRKH-AS1,
RPP38, EDRF1, HELQ, C6orf120, ZKSCAN2, GOLPH3L, DFFA, ANP32A, UBALD2, ZNF582, CENPB, ARVCF, AP3M2, SEC62, CHAF1A, GOLM2, CAND1, NUMB, JOSD2, CCNC, WNK3, NRBF2, EIF4A3, ZWILCH, CIAPIN1,
PIGN, CEP89, SRRT, USP54, MICOS10-NBL1, SNHG3, ACADSB, SIL1, TSPYL5, RAPGEF6, EIF1AD, NAA35, SIPA1L1, POLR2E, CCDC122, KBTBD6, HSBP1, SKA2, METTL17, P4HB, RPS7, GID8, ZRSR2P1, CHMP1A, CUL3,
DIS3, USP53, INTS13, GPR108, TUBB4B, SPTLC2, CYB5D1, SF1, HDGFL2, NKAP, STAP2, DRC3, TAOK1, PWWP2A, PGP, DNM2, SLX4IP, NLK, PRPF4, ARRDC4, AHSA1, PACS2, MYEF2, DCAF16, AKAP11,
FRYL, NPRL3, ZSWIM4, RBM15-AS1, TRIP10, MPV17L2, ETF1, OSBP, AP4E1, IDH3G, AURKAIP1, GATAD2A, ZNF654, PNN, STK38L, UPF3A, CEP76, HINT2, ANKRD16, ZNF829, NUDT19, RNPC3, ALKBH7, ICMT-DT, FASTKD2,
C5orf24, KIAA0319L, TRAF3IP2-AS1, PXMP2, ASPH, HMGCS1, MTMR12, MGRN1, COQ3, PMF1, BANF1, RBM26, PRKACA, ANKRD49, EVI5L, ATF2, NUDC, KHSRP, TOM1L2, MAP3K7, PMF1-BGLAP, TLE3, NDUFA11, THAP7-AS1, ZNF568,
QRICH1, RPP38-DT, VIPAS39, TASOR2, INTS9, PSMB2, PPP1R12A, ANKHD1, ECHS1, ACVR2A, NGDN, SNORA78, RPS28, NANS, ZFP91, ZBTB5, NCDN, ARMH4, PIP4P1, PSMA3-AS1, H2AZ2, ASH2L, SENP7, ASXL1, CDIN1,
TTC32, ENSA, MAD1L1, RNU12, KPNB1, RPL27A, ACO2, WDR6, PPP1R12A-AS1, SVIP, SLC39A9, ZNF566, ERH, GGA1, PSMD2, LACC1, SCO2, FAM135A, SP1, ZYG11A, GTF2A1, KATNB1, FAM76A, CDK2AP2, ZFP91-CNTF,
GGH, SETDB2, VMP1, SUGT1, PEX14, ANKHD1-EIF4EBP3, WASHC4, MIR4523, DIPK2A, GIPC2, ATP5MC1, CBX5, MIR4479, RPL23, ERCC6L2-AS1, MAK16, MIR3678, ATAD3A, CAMTA1-DT, TMEM11, LRCH4, EXOC8, SEPTIN7-DT, ONECUT2, HMBOX1,
ERICH6-AS1, TCF3, RAD23A, TGOLN2, DCTN4, UNG, HNRNPA1, EIF5, SBNO1, MIR8072, ADNP, NIF3L1, MIR933, NFYC-AS1, ZNF345, USP47, SEC22C, DARS1, PPIL3, HOMER1, ABCC10, DARS1-AS1, PUF60, LSM3, ZNF687,
MAP10, SNORA21, MPC2, ATF4, MIR638, RBM15, NFATC3, SRSF10, RAB33B, ATP5PB, YY1, RPL23A, AP5Z1, RNU6-929P, MARCOL, DDX3X, SETD5, GSK3B, ARPC4, GORASP2, PMEL, NKRF, MPND, CUL5, ZBTB20,
RFX1, SNORD2, RHCE, EIF3A, DDX20, COASY, EFNB2, LINC01359, CIC, LPXN, IFT80, SNORD42B, HERPUD2, TLX2, TAS1R1, PHF12, SLC12A2, CSDE1, NPM1, EP400P1, KAT7, RNU6-1276P, TAL1, EIF3L, ADNP-AS1,
DNAJC27-AS1, IREB2, SLC25A25, NPTN, TMEM8B, RNU2-17P, NAIF1, GGA3, TDRKH, HSPA12A, LINC02515, ZNF219, CLPTM1, CAMK2D, CLPX, RAB1B, ZNF697, DCAF6, STIP1, MFSD8, SNORD58B, AFF4, HNRNPH3, SSR4, PAIP1,
TP53, CREBRF, RNU6-938P, TMEM94, TMPO-AS1, THAP2, KAT6B, MKKS, BMAL1, EIF5B, ZMYM3, GATA6-AS1, HINT1, ZBTB2, MIR6791, EIF4A2, SNORD59A, MIR3912, ZCCHC14, PBLD, SNORD1C, VMAC, EPIST, PRDX1, RNA5SP38,
SPRTN, GSTK1, C18orf63, ZNF500, SNORD58A, SUV39H1, SMARCA5-AS1, VSX2, SNORD24, UBALD1, SCARNA13, BZW1, TEDC1, GLRX5, GATA6, LINC02363, RAB34, GTSF1L, MTFR1L, SNORA73A, SNORA3A, THUMPD3-AS1, RACK1, HNRNPUL1, ANKRD54,
CCDC25, CLEC11A, ETV5, RNU4-34P, MIR3944, SNORD18A, SNORD13E, SNORA21B, SNORA64, ZNF614, RNF151, PIPOX, SNORD36B, SCGB2B2, SH3GL1, MIR8073, PITPNM1, EGR3, SNORD16, CATSPERE, MIR4736, MAFA, TMEM209, SNORD36A, DAPK3,
RN7SKP285, WRAP53, SSMEM1, ESCO2, MIR3940, GTF2F1, MIR6790, MIR6885, PSPN, HUWE1, SNORA10, RN7SL124P, SLU7, MIR1248, EDA2R, METTL5, SNORA81, DBNDD1, SNORD73B, RNU7-55P, TMEM88, FBXO24, RNY1P16, RNU7-182P, PTTG1,
PLOD2, SNORD4A, CD83, SNORD36C, ARHGAP20, SNORA73B, SNORA3B, KIF5A, SPESP1, SLC26A8, SNORA65, SPAG8, MINCR, RNU6-211P, DRC4, SNORD18B, BRICD5, RFC5, SNORA63, SNORD95, SNORD58C, ASPDH, INO80B-WBP1, RNU6-1043P, INO80B,
WDR97, SNORD1B, SNORA4, SNORD42A, RNU6-378P, RNU6-1329P, LRFN3, MIR150, MAP3K7CL, TTC9B, SHARPIN, SNORD4B, SNORD18C, SNORD82, MAGT1, ZFC3H1, FANCE, SNORA28, SNORD1A, RNU4-14P, PITX1, MIR301A, SREK1, SNORD73A, TXNDC9,
ZNF583, RAI14, ALKBH2, FLNA, TRAF2, TRAPPC6B, NRTN, BRI3BP, CCNP, RNU6-1042P, SNORD96A, RPPH1-2P, PRICKLE3, SEPTIN1, ACTRT3, RNU7-40P, PODN, TYMP, RNU6-510P, CRIP1, MIR143, SNX12, MLX, MIR4451, RNU6-111P,
SPZ1, TMEM253, SERTAD1, MC4R, ADAMTSL4-AS1, MIR1539, PRKAA2, GPR84, PLPP3, VCL, LINC00862, C18orf32, MIR15B, SF3A3, SPEF1, MALINC1, NDUFB10, MIR16-2, PCGF1, SHANK1, PITX1-AS1, LBX2, CCDC142, MRPL53, MOGS,
TTC31, LBX2-AS1, COXFA4, MIR6515, MIR6890, PAOX, MIR6734, SNORD17, NEK8, CLDN25, RNU6-545P, RNU6-341P, RINL, RNU1-44P, MIR4773-1, RNA5SP195, PURA, LRRC73, ZNF625-ZNF20, ZNF625, SNORA40, DDHD2, ARCN1, CYGB, ZNF771,
KRABD2, TSLP, MIR145, APEX1, CIMIP2A, MIR6780B, GAS8-AS1, OSGEP, USP21, MIR142, MIR6875, IFT46, PNP, HMCN1, TBL3, CDK2, C3, RNU6-642P, SNAPC5, CIMAP1B, MIR637, POLR1C, RPL3L, PKLR, UBL5,
CACNA1C, FBXL12, SNX33, PRX, MYNN, P2RX6, SNORD20, CALR, SNORA12, SYP-AS1, MIR1304, TRIP6, ZBTB6, CAPS, RNU6-312P, MIR4502, APC2, SNORA18, TLCD1, RN7SL378P, MIR4512, OVCH1-AS1, FIBIN, PROCA1, LINC00205,
LAMTOR5-AS1, THAP11, HES3, WDFY1, MIR8087, MIR548A1, POFUT2, LCP2, SNORD5, SNORA75, TIMCC, ACBD7, SURF2, IMP3, GPX4, MIR6845, SURF1, OR14A16, CBX8, E4F1, TEX21P, SLC25A41, PLAA, SLC25A10, ACTG1,
LINC01050, SYP, SNORA8, RNU7-151P, LINC00315, LINC00460, FBXO41, ELOVL1, MRM2, RNU6-762P, NUDT1, IFT74, BAZ2A, FHL3, ZBTB11, APOC2, SLC39A2, RNU7-18P, SCARNA14, CYC1, MSMO1, RNU6-523P, DUSP15, SNORA1, TSSC4,
TTLL9, EHD1, TSPOAP1, SUGP2, CST6, SLC17A7, MIF4GD, MIR6786, RNA5SP201, KCNJ14, RNU6-252P, GALNT1, SNORD6, SAMD10, NDST4, GPN2, STPG3, SLC34A3, ZBTB11-AS1, ARMC6, CNIH2, RN7SL600P, SPMIP11, SNORA32, KLC2,
ATXN7L2, MAFA-AS1, ARHGDIA, FCGRT, RNU6-338P, MLST8, CARNMT1, PPIL1, MIR7-1, TRIM66, RPL10, ZNF696, RN7SL182P, SNORA25, GADD45GIP1, PHF6, RN7SL597P, QARS, PRAM1, RAB3A, PRPF6, CLPP, PHGDH, ATP7A, ZNF341,
ARL6IP1, BANF2, DNAJC12, FAABTP, GLI4, FUT6, RNU7-67P, RNU5A-4P, HNRNPA1L2, NRBP2, B4GALT3, TP53INP1, HSD17B10, LINC02453, PLS3, POFUT3, SURF6, ADO, IGIP, PTP4A1, RN7SL15P, LINC01397, SPMAP1, KDM5A, RUSC1,
RNU6-702P, CCDC77, FARSA, DQX1, RNU6-1105P, ARMC8, PCDH1, SNORA30, STPG3-AS1, MIR192, MLXIP, MIR194-2, RPS19BP1, RNU6-334P, SAP25, ATG10-AS1, TMEM216, NUTF2, GLMP, TSPOAP1-AS1, RN7SL473P, HSD17B1, MIR425, MUSK, RNU6ATAC17P,
UTP11, CACNA2D1, CD81-AS1, CD320, APOC4, APOC4-APOC2, NDUFAF3, LINC01977, CTXN2, PLS3-AS1, TSHR, SLC12A1, MIR191, OR7G3, FMN2, FSCN2, NR0B2, MXRA8, UCKL1, MIR4656, FAM221B, UFC1, RNU6-731P, ZNRF1, SNORD37,
RNF224, SNUPN, CENPT, C1QL4, C6orf89, HBZ, ERF, RN7SL460P, SCRIB, NELFB, CASC17, WNT10B, STAM2, UBXN6, MYLK4, DKK4, SCARNA8, EIF3M, RNF222, TRIM52, MIR194-2HG, SLC17A9, TRIM52-AS1, RN7SL744P, RNA5SP172,
ANO1-AS1, UFSP1, EPO, SUPT4H1, LINC01119, BRF1, RNA5SP339, LINC01118, CD81, WDR59, SNORA74A, DALRD3, RNU6-434P, POLR2C, TTLL3, WDR36, CABP2, RNU6-1198P, ANKRD27, HBM, CYB5A, HTRA2, ASIC4, RN7SL426P, FUOM,
RUSC1-AS1, LINGO4, EIF4G1, RNU6-227P, SNORD63B, MSMB, TFAP2E, PCOLCE, MYOZ1, RNU2-46P, PSMC3IP, FARSA-AS1, AMIGO1, RN7SL762P, AUP1, RTKN, UBE2Z, XKR7, FBXO30, INKA2-AS1, CEP131, MIR185, DYNC1H1, RGS9BP, MIR937,
LASP1, VHLL, CYSRT1, ATP5MC3, QTRT1, GIGYF1, UCKL1-AS1, RNU6-665P, RNA5SP33, CYB561A3, EEF2, ZNF155, RNASEH1, EFNB3, RNASEH1-DT, RNU6-988P, FBXL18, TNFAIP6, TMEM138, MIR6857, NCAPH2, TMEM126A, TULP1, RNU1-124P, CARMN,
P4HTM, SNORA74D, MIR454, JMJD6, METTL23, CAMTA2, LMF2, RN7SL850P, ANO10, SNORD63, PCOLCE-AS1, MIR3130-2, KDM6B, CREBZF, BBOX1-AS1, CEP128, ATG101, SRPK3, ASB13, RNU6-940P, KIF24, NRBP1, RN7SL66P, MIR6752, RNU6-31P,
CRIP2, CUTALP, SNORA79, SNORA59A, MIR615, FMC1-LUC7L2, ZNF230, NDUFA1, RPGRIP1, ADISSP, CASKIN1, MIR629, KMT5A, SNX19, ACACB, ERMP1, PYGM, C11orf97, RNF113A, SS18L2, ZSCAN2, RFTN1, NAALADL2-AS3, RN7SL444P, DAND5,
SEC62-AS1, SNORA80C, ABTB2, LINC02446, MIR4312, ASF1B, ABHD5, ZBED8, FBXO5, SMIM3, NOXO1, PLP2, GFER, SLC25A44, LUC7L2, ARL16, NUCLEOLIN, HOXC5, LINC01231, RPL4, RNF208, COLEC11, SNHG4, MIR4746, SMIM22,
MIR6750, CAST, MTHFD2, PAQR6, BGLAP, SEPTIN12, IL17B, IFI30, BPHL, MACROD1, RNU6-1176P, SELENON, MMP10, HGS, RN7SL619P, SCARNA9, RN7SL123P, SNORA19, EDF1, LZTR1, WAS, STAT2, ZNF615, MRPL44, POLR1E,
FMC1, CHPT1, NPSR1-AS1, RND3, DNTTIP1, WFDC3, FERMT3, PUS1, MTG1, ECM1, MIEF1, MIR3162, SPATA31D3, DNASE1L2, WNT1, CA14, MIR3157, RNU6-486P, MPL, CCDC89, RNU1-94P, MED29, C19orf53, SNORA70, ZC2HC1B,
PAF1, NR2F6, BST1, SERPINH1, PNRC2, LINC00428, NFE2, YIF1A, COPZ1, RIGI, ZNF554, CCDC62, LINC01494, LINC01730, IRF6, MSRB1, OVGP1, CENPA, SLC35F6, ACHE, SNORA70J, RLN3, MIR582, TOB2, GPAA1,
LINC01870, KANK3, CCDC163, MMACHC, HCAR1, FNTA, IMPDH2, MIR148B, RAP1GDS1, RNU6-380P, SYCP3, ADCY10, SLC12A9-AS1, RN7SKP184, LINC01732, RN7SL34P, ZNF48, LINC02221, ZNF20, SIKE1, CARD14

Transcription factor: ZBTB16 (zinc finger and BTB domain containing 16)
